# ZNF331 (zinc finger protein 331)

Organism: Homo sapiens
Source: ChEA3 tissue library, circulatory
Content: genes co-expressed with the factor in samples of this tissue

Co-expressed genes (300):
CATSPERB, QRSL1P3, NOD2, GK, ITGAX, ANKRD44, HAVCR2, RP11-347C12.1, MYO1G, ANKUB1, MOB3B, FAM110C, CD300A, RSBN1L, DOCK2, WIPF1, CSPP1, CD69, FPR3, S100A9, KMT2E, YAF2, PIGH, SFMBT2, RERG,
RP11-254B13.4, RP11-569A2.2, FAM133B, FNBP4, LILRB4, SLC15A2, RGS13, IRS2, CD7, GCC2, ADAMTS7P4, PIK3R5, PTH2R, SLC16A10, CCT6A3P, RNASET2, SCIMP, ZNF585A, EPC1, CCL22, DDX50P1, PLBD1, IRF8, SETD2, TRGV10,
RP11-551L14.4, FCAR, MMP19, TM2D3, PTPN6, RP11-347J14.4, SMIM18, JAKMIP2, CYRIB, NR4A3, TSC22D3, OFD1, ZFP42, MS4A7, RP11-288H12.3, HCK, PRKN, XX-CR54.1, SIGLEC15, LPO, ARAP2, SAMSN1, AC107081.1, GPR171, ZNF257,
LAIR1, LILRA6, ARHGAP30, FAM153A, HLA-DPA1, CH17-472G23.2, RP11-549L6.2, RP11-402K9.1, PROM2, ITGAL, SIRT1, AMD1, ZNF81, MORN3, RP11-34E5.4, TBX19, IL18, ENPP7P8, CYTH4, BICDL1, FRMD1, TMEM52B, ANKRD12, RALGAPA1, LRRFIP1,
HRK, SPN, PNRC1, FGR, CYLD, REL, TRPM2, SPDYA, MAP4K1, SH2D1A, EVI2B, HNRNPA1P68, MUC21, CXCL16, ZNF519, CASP16P, OR7D2, CTLA4, CD53, CPVL, MYO1F, HNRNPA1P3, SUGT1P3, DENND1B, ZNF141,
RP11-369K16.1, RP11-154D3.1, CATIP, BTG1, OTUD7A, KRIT1, CENATAC, RP11-332O19.2, PRF1, GFI1B, DOCK8, ITGAM, MCEMP1, TAGAP, AQP9, P2RY8, PLGLB1, STXBP3, MIA2, TUT4, AC009060.1, PAG1, MRNIP, IGDCC3, OLR1,
CREBRF, LCP1, AL138479.3, HMGN2P46, PINLYP, MCTP2, GPR82, CHD2, RP11-206L10.8, AHI1, ATP2B1, TRIM52, MAP3K2, PCBD2, PROX2, SERTAD4BP, AMZ2P2, AOAH, ANKAR, TRPM6, IL2RB, FPR1, C3AR1, SLF1, LILRB3,
ARL4AP1, RYKP1, TESPA1, ABCC6, SLC52A1, ERICH1, ADAM8, FCGR2A, CFAP74, RP11-548H18.2, TMEM220, GTSF1, AC004813.1, FGFR1OP2, FPR2, RP11-294O2.1, NPAP1P3, AL353898.1, RCSD1, COX7CP1, SLC6A11, RP11-5N11.1, IVNS1ABP, C3orf62, TIGIT,
IL1R2, FNIP2, SLA, PAXBP1, BRAF, SNX31, NBPF19, S100A8, RILPL2, MNDA, SMPD4P1, OR7E94P, PTPRC, CCT4P2, RP11-402J7.2, RP11-417B4.3, NELL2, TC2N, SP140, ZNF675, HLA-DRA, CCL19, ARHGAP15, RHOH, SACK1F,
C8orf34, TBC1D15, SCAPER, LPAL2, RNF125, ZIK1P1, TRAJ14, C2orf92, AC005086.1, RPL29P25, TMEM176B, ZNF554, RP11-122C5.2, ARID4B, RGL4, CCR7, SAT1, RP11-330L19.2, TNFSF8, AC090154.1, DOK2, RPL21P23, WHAMMP3, ANKH, RP11-1016B18.1,
ZNF136, PTPN7, SEPTIN1, MRPL37P1, RFX4, SOAT1, AC073657.1, CTC-559E9.6, ARSF, ATF3, RPL21P136, UBE2Q2P2, GCH1, PPP2R5C, GOLGA6L9, OR8S1, SDR16C6P, LRRC55, FRG1KP, BOLL, ACADSB, ZNF14, AK7, TMEM239, ABCG5,
CDC42SE2, CELA2A, SGK3, NAMPTP1, FLACC1, DENND1C, HPGDS, HSPE1P18, RP11-490K7.4, TMPRSS11BNL, NLRP3, BEND2, TRIM73, ARHGAP9, AL355480.3, ARL13B, TREM1, IQANK1, PDCD1, SETDB2, RP11-178C3.6, TRGV2, ASIC4, AIPL1, OR7A17
